Relations of Homo sapiens LGMN in curated interaction databases, through Pathway Commons

LGMN interacts with ACIN1 (BioGRID) [PMID 22939629]; ACTL6B (BioGRID) [PMID 33961781]; ADAMTS4 (BioGRID) [PMID 33961781]; AMPH (BioGRID) [PMID 34018922]; ATG7 (IntAct/BioGRID) [PMID 26186194, 28514442, 33961781]; BRD7 (BioGRID) [PMID 30940648]; CANX (BioGRID) [PMID 35271311]; CST1 (BioGRID) [PMID 36369321]; CST3 (BioGRID) [PMID 33961781]; CST6 (BioGRID) [PMID 33961781]; CSTA (IntAct) [PMID 25630877]; CSTB (IntAct) [PMID 25630877]; CUL3 (BioGRID) [PMID 35563538]; DEFA1 (IntAct/BioGRID) [PMID 28514442, 33961781]; DEFA1B (IntAct/BioGRID) [PMID 28514442, 33961781]; EGLN3 (BioGRID) [PMID 26972000]; FBXO2 (BioGRID) [PMID 33961781]; FBXO6 (BioGRID) [PMID 22268729, 32409323, 33961781]; GABARAP (IntAct) [PMID 20562859]; GABARAPL1 (IntAct) [PMID 20562859]; HNF4A (BIND) [PMID 14988562]; HNRNPH2 (BioGRID) [PMID 26344197]; HNRNPR (BioGRID) [PMID 22939629]; HSCB (IntAct/BioGRID) [PMID 28380382]; IDS (BioGRID) [PMID 33961781].
LGMN interacts with IGF2BP3 (BioGRID) [PMID 22939629]; ISG15 (BioGRID) [PMID 16009940]; JAK3 (IntAct/BioGRID) [PMID 32707033]; LAMC3 (BioGRID) [PMID 21988832]; LIMK1 (IntAct/BioGRID) [PMID 32707033]; LYPD4 (BioGRID) [PMID 33961781]; LYZL1 (BioGRID) [PMID 33961781]; MAPT (BioGRID) [PMID 25326800, 28826672]; PDIA5 (IntAct/BioGRID) [PMID 26186194, 28514442, 33961781]; PHB1 (BioGRID) [PMID 27025967]; PLEKHA4 (BioGRID) [PMID 31091453]; PPP2R3C (IntAct/BioGRID) [PMID 26496610]; PRKAR1B (BioGRID) [PMID 33961781]; RLN1 (BioGRID) [PMID 33961781]; RNASEH2A (IntAct/BioGRID) [PMID 26496610]; SET (BioGRID) [PMID 23640887]; SOD1 (IntAct/BioGRID) [PMID 26496610]; SRPK2 (BioGRID) [PMID 28826672]; TGOLN2 (BioGRID) [PMID 35696571]; TRAF6 (BioGRID) [PMID 24610907, 30906206]; TRIM25 (BioGRID) [PMID 29117863]; TRIM67 (BioGRID) [PMID 36215168]; USP17L2 (BioGRID) [PMID 24610907]; USP17L24 (IntAct) [PMID 19615732]; USP17L25 (IntAct) [PMID 19615732].
LGMN interacts with USP17L26 (IntAct) [PMID 19615732]; USP17L27 (IntAct) [PMID 19615732]; USP17L28 (IntAct) [PMID 19615732]; USP17L29 (IntAct) [PMID 19615732]; USP17L30 (IntAct) [PMID 19615732]; USP17L9P (BioGRID) [PMID 19615732, 30906206]; YWHAH (IntAct/BioGRID) [PMID 26496610].